Set: PHKG2
Species: Homo sapiens
Database: Enrichr library BioPlex 2017
Set type: proteins that physically interact with the named protein or belong to its complex
Resource: http://bioplex.hms.harvard.edu/

Genes (18):
CEP85L, PRKAG1, DOK4, PHKG1, SETDB1, SCGN, EML4, TCEANC2, MPPED1, FAM171B, PRKAB1, COMTD1, PRKAB2, PHKB, PRKAA1, PHKA1, PHKA2, PRKAG2
